# regulation of microtubule cytoskeleton organization

Organism: Candida albicans SC5314
Source: Gene Ontology annotations
Aspect: biological process
Evidence codes: IEA electronic annotation

Any process that modulates the frequency, rate or extent of the formation, arrangement of constituent parts, or disassembly of cytoskeletal structures comprising microtubules and their associated proteins.

Genes annotated directly (3):
- CAALFM_C405330CA (uncharacterized protein): acts upstream of or within, IEA
- CST20 (mitogen-activated protein kinase kinase kinase kinase): acts upstream of or within, IEA
- VIP1: acts upstream of or within, IEA

Further genes annotated to more specific terms (5):
CAALFM_C111250WA, CAALFM_C702780WA, CDC24, EIP1, USO5

Identifier: GO:0070507
Synonyms: regulation of microtubule cytoskeleton organisation; regulation of microtubule dynamics
Parent terms: is a regulation of microtubule-based process; is a regulation of cytoskeleton organization
Regulates: regulates microtubule cytoskeleton organization
Child terms with annotated genes: regulation of microtubule polymerization or depolymerization (1); regulation of spindle organization (5)
